Infertility, female
Homo sapiens, Enrichr library PheWeb 2019

Set type: genes mapped to variants associated with a trait
Resource: http://pheweb.sph.umich.edu/

Genes (25):
- ABCC4 (ATP binding cassette subfamily C member 4 (PEL blood group))
- ADORA1 (adenosine A1 receptor)
- ANKFN1 (ankyrin repeat and fibronectin type III domain containing 1)
- CD200R1L (CD200 receptor 1 like)
- DAOA (D-amino acid oxidase activator)
- DDAH1 (dimethylarginine dimethylaminohydrolase 1)
- FAM76B (family with sequence similarity 76 member B)
- HHIPL2 (HHIP like 2)
- IGFBP7 (insulin like growth factor binding protein 7)
- ISOC1 (isochorismatase domain containing 1)
- ITGA11 (integrin subunit alpha 11)
- LRP1B (LDL receptor related protein 1B)
- MACC1 (MET transcriptional regulator MACC1)
- MS4A14 (membrane spanning 4-domains A14)
- MTHFS (methenyltetrahydrofolate synthetase)
- RAD51B (RAD51 paralog B)
- RNF144B (ring finger protein 144B)
- RUNX1 (RUNX family transcription factor 1)
- SDC3 (syndecan 3)
- SLFN11 (schlafen family member 11)
- SPATA17 (spermatogenesis associated 17)
- TGFBR2 (transforming growth factor beta receptor 2)
- TMEM108 (transmembrane protein 108)
- TMEM161B (transmembrane protein 161B)
- ZNF746 (zinc finger protein 746)
